Organism: Macaca mulatta
Source: Gene Ontology annotations
Aspect: biological process
Evidence codes: IEA electronic annotation; ISS sequence or structural similarity

Genes annotated directly (4):
- IGF1: involved in, IEA
- PPM1F (protein phosphatase, Mg2+/Mn2+ dependent 1F): involved in, ISS
- WFS1 (wolframin ER transmembrane glycoprotein): involved in, IEA
- ZPR1 (ZPR1 zinc finger): involved in, IEA

Further genes annotated to more specific terms (113):
- ACACB (acetyl-CoA carboxylase beta)
- ACTN3 (actinin alpha 3)
- ADAM10 (ADAM metallopeptidase domain 10)
- ADAM17 (ADAM metallopeptidase domain 17)
- AGR2 (anterior gradient 2, protein disulphide isomerase family member)
- AKT1 (AKT serine/threonine kinase 1)
- ARMC12 (armadillo repeat containing 12)
- BDNF (brain derived neurotrophic factor)
- BMP10 (bone morphogenetic protein 10)
- BMPR1A (bone morphogenetic protein receptor type 1A)
- BMPR2 (bone morphogenetic protein receptor type 2)
- BRAT1 (BRCA1 associated ATM activator 1)
- CAPN3 (calpain 3)
- CD36 (CD36 molecule)
- CDC42 (cell division cycle 42)
- CDH2 (cadherin 2)
- CDKN2AIP (CDKN2A interacting protein)
- CEP43 (centrosomal protein 43)
- CPNE5 (copine 5)
- CPNE6 (copine 6)
- CPNE9 (copine family member 9)
- CXCL16 (C-X-C motif chemokine ligand 16)
- DDX3X (DEAD-box helicase 3 X-linked)
- DDX49 (DEAD-box helicase 49)
- DERL2 (derlin 2)
- DLL1 (delta like canonical Notch ligand 1)
- DSCAM (DS cell adhesion molecule)
- EDN1 (endothelin 1)
- EGFR
- EIF4G1 (eukaryotic translation initiation factor 4 gamma 1)
- EIF4G2 (eukaryotic translation initiation factor 4 gamma 2)
- ERBB2 (erb-b2 receptor tyrosine kinase 2)
- ERBB4 (erb-b2 receptor tyrosine kinase 4)
- EXOSC2 (exosome component 2)
- EXOSC4 (exosome component 4)
- EXOSC9 (exosome component 9)
- GHR
- GHRHR
- GHSR
- GLI1 (GLI family zinc finger 1)
- GOLGA4 (golgin A4)
- HDGFL2 (HDGF like 2)
- HPN (hepsin)
- HYAL1 (hyaluronidase 1)
- IGF2
- INO80 (INO80 complex ATPase subunit)
- INSR (insulin receptor)
- ISLR (immunoglobulin superfamily containing leucine rich repeat)
- ISLR2 (immunoglobulin superfamily containing leucine rich repeat 2)
- ITSN2 (intersectin 2)
- JUP (junction plakoglobin)
- LEP (leptin)
- LGI1 (leucine rich glioma inactivated 1)
- MAP3K13 (mitogen-activated protein kinase kinase kinase 13)
- MAPK1 (mitogen-activated protein kinase 1)
- MEGF8 (multiple EGF like domains 8)
- MMP14 (matrix metallopeptidase 14)
- MUL1 (mitochondrial E3 ubiquitin protein ligase 1)
- NCBP1 (nuclear cap binding protein subunit 1)
- NEDD4L (NEDD4 like E3 ubiquitin protein ligase)
- NOTCH1 (notch receptor 1)
- PLAA (phospholipase A2 activating protein)
- PLCB1 (phospholipase C beta 1)
- PLS1 (plastin 1)
- POU4F2 (POU class 4 homeobox 2)
- PPARD (peroxisome proliferator activated receptor delta)
- PPIB (peptidylprolyl isomerase B)
- PRKN (parkin RBR E3 ubiquitin protein ligase)
- PROX1 (prospero homeobox 1)
- PSMD10 (proteasome 26S subunit, non-ATPase 10)
- RASAL1 (RAS protein activator like 1)
- RBPJ (recombination signal binding protein for immunoglobulin kappa J region)
- RFTN1 (raftlin, lipid raft linker 1)
- RIMS1 (regulating synaptic membrane exocytosis 1)
- RIMS2 (regulating synaptic membrane exocytosis 2)
- RPTOR (regulatory associated protein of MTOR complex 1)
- SDCBP (syndecan binding protein)
- SEMA4D (semaphorin 4D)
- SEMA7A (semaphorin 7A)
- SFN (stratifin)
- SFRP1 (secreted frizzled related protein 1)
- SFRP2 (secreted frizzled related protein 2)
- SH3PXD2B (SH3 and PX domains 2B)
- SLC44A4 (solute carrier family 44 member 4)
- SMAD7 (SMAD family member 7)
- SMO (smoothened, frizzled class receptor)
- SMURF1 (SMAD specific E3 ubiquitin protein ligase 1)
- SOX15 (SRY-box transcription factor 15)
- SPHK1 (sphingosine kinase 1)
- SUPV3L1 (Suv3 like RNA helicase)
- SYT1 (synaptotagmin 1)
- SYT17 (synaptotagmin 17)
- SYT2 (synaptotagmin 2)
- SYT3 (synaptotagmin 3)
- SYT4 (synaptotagmin 4)
- TAF9B (TATA-box binding protein associated factor 9b)
- TBX2 (T-box transcription factor 2)
- TBX20 (T-box transcription factor 20)
- TEAD1 (TEA domain transcription factor 1)
- TGFB2
- TGFBR1
- TLR9 (toll like receptor 9)
- TRIM32 (tripartite motif containing 32)
- TRPV2 (transient receptor potential cation channel subfamily V member 2)
- UNC13A (unc-13 homolog A)
- VEGFA
- VIL1 (villin 1)
- VIM (vimentin)
- YAP1 (Yes1 associated transcriptional regulator)
- ZFPM2 (zinc finger protein, FOG family member 2)
- ZFYVE27 (zinc finger FYVE-type containing 27)
- ZNF639 (zinc finger protein 639)
- ZP3 (zona pellucida glycoprotein 3)

GO term: positive regulation of growth
Any process that activates or increases the rate or extent of growth, the increase in size or mass of all or part of an organism.
Identifier: GO:0045927
Synonyms: up regulation of growth; up-regulation of growth; upregulation of growth
Parent terms: is a regulation of growth; is a positive regulation of biological process
Regulates: positively regulates growth
Child terms with annotated genes: positive regulation of cell growth (81); positive regulation of growth rate (1); positive regulation of developmental growth (72)
